BPIFA3 (Homo sapiens): relations recorded in MSigDB transcription factor motif sets

BPIFA3 has its expression controlled by FOXI1; NFE2L1.